# FOXI3 (forkhead box I3)

Organism: Homo sapiens
Source: ChEA3 tissue library, brain
Content: genes co-expressed with the factor in samples of this tissue

Co-expressed genes (300):
ANKRD10 EFCAB3 ZNF286A OCLN HNRNPH1 DYNAP RDH16 OLA1P3 CTCFL APELA TMEM236 SLC30A2 PRDM14 LYL1 NECTIN4 SSR1 COLEC11 SRSF3 SLC5A1 IAH1 RP1-76C18.1 MIER1 SINHCAF AMD1P4 RP11-307A17.2
ANKLE1 LY9 POGLUT1 NANOG LINC02898 CSNK1A1 LDHAL6CP PRRG4 ETNK1 CLLU1 CCL28 TECRL LSM12 SLC22A25 MMS22L UGT2A1 KIR3DX1 SRSF6 HCAR1 NUP155 NCMAP SPATA6L CFAP107 ZFP42 ATP6V0D2
GTSF1 HSD17B2 AL365202.1 TNFSF14 DELEC1 MZB1 ACSM2A F2RL3 FAM227A KCNA7 SAR1A HTN1 TCF23 PDE6A INTS2 AC109829.2 ASB4 EPHA1 RP4-635E18.9 CASP14 GALR1 MTF2 PKD1L2 SEC14L6 DUOX2
MCOLN3 SCUBE3 GGT6 SLFN12L IL12RB1 FOXL2NB NIBAN3 SOX11 DNAJB13 SIGLEC10 GSDMA RP11-749H20.3 GADL1 WTAP CASP10 TOB1 PTBP2 GBP6 TNFRSF9 FAM106A EYS ARHGAP15 C6orf132 ZNF969P G6PC1
TLK1 IARS2P1 AC066615.1 AEBP2 LRRC74B CIROZ POTEC MGAT4EP FBXO24 TOR1AIP2 CTD-2554C21.2 RP11-386I23.1 RP11-568K15.1 IYD THRAP3 RP11-153M7.3 SLX4IP SPN C1orf56 ANP32E SACK1F TRA2A CNOT9 WDR93 RAP2C
MRPL42 PAN3 EIF4E BARD1 SLFN13 BSND TMEM40 CATSPERB MCOLN2 TMEM209 RP11-775A1.2 NPAP1 INSL6 CA5B TPH2 RP11-762H8.2 NLRP12 RP11-74M13.4 CFAP69 ACSM3 TOGARAM2 ASZ1 CCDC38 SHISAL2A NUDT16L2P
CASP2 ADH4 SLC5A5 GCSAML TMEM154 ACKR2 CA6 ACSM6 AICDA LAX1 FBXO48 CAPZA1 NXNL2 CPN2 IQCF3 TDRD12 MYOM3 EEF1AKMT3 RP11-286N22.8 CRLF3 ZNF518B TGFBR1 ARID2 PLIN5 RP11-460G11.2
SFTPB RP11-153I24.5 IL21R SRSF10 SLC47A1 GTF2IP7 TMEM105 GIPR RP11-203I2.2 ARL17B RP11-455G16.1 CRX TSPAN6 ZNF716 MRPS17P1 SET SERPINA10 RP11-484L7.2 CYP1A2 ATP8B3 UGT2B15 ANAPC15 RNF125 CEACAM1 CABP4
PTPN7 ALPK1 SDR42E1 ADGRD2 ADGRF1 LYN MDS2 UBE2G1 CLEC4M PINLYP ZNF121 SLC34A2 RP5-1000K24.2 CBX5 HPSE SUCLG2P4 MLANA SNX29P2 LILRA2 KCNK6 DCLRE1C XKR5 PARP15 INTS6 ACTR3C
TMPRSS11B LCLAT1 TMEM33 NUGGC HTRA4 CFP RP11-368J21.3 FER1L5 RREB1 KLRK1 PRDM7 TGIF1 RP11-572P18.1 FAM76A AP1S3 CLEC4E FCRL2 ITK AKR1B15 MAPK1IP1L AC008810.1 AL135745.1 EFCAB5 TDP1 PCDHGA8
ZNF555 HTN3 NCF1 PPP5D1P ZNF14 CLEC4C LCOR MEIOC YWHAQP5 TP53 TRIM73 CTC-281F24.3 GFI1B NUP107 SULT1C5P SIRPB1 MR1 CRACR2A LIX1 RP11-453N18.1 PPIP5K2 THUMPD1 ZNF286B CNOT2 EIF2S3
IKZF3 LECT2 MYO1F BAG4 KLF8 ZC3H11D KLRD1 FCAR DMBT1L1 PLA2G4D OTUD6A AC144530.1 NUDT19 TRIM59 ADGRE2 AP002962.1 TRIM72 SLC7A9 FLRT3 HSH2D GGNBP1 CPNE1 RP11-229P13.2 PTGIR RAD52
